Compound: Torasemide
Species: Homo sapiens
Database: DSigDB
Evidence: ChEMBL activity

Targets (5):
- CYP1A2 (cytochrome P450 family 1 subfamily A member 2)
- CYP2D6 (cytochrome P450 family 2 subfamily D member 6 (gene/pseudogene))
- CYP2C9 (cytochrome P450 family 2 subfamily C member 9)
- CYP3A4 (cytochrome P450 family 3 subfamily A member 4): Potency 12589.3 nM
- CYP2C19 (cytochrome P450 family 2 subfamily C member 19)
